# Genital ulcers

Organism: Homo sapiens
Source: Human Phenotype Ontology gene annotations

Genes with this phenotype in their diseases (19):
- NRAS (NRAS proto-oncogene, GTPase): Langerhans cell histiocytosis (ORPHA:389, occasional)
- IL12A (interleukin 12A): Behçet disease (ORPHA:117, frequent)
- IL23R (interleukin 23 receptor): Behçet disease (ORPHA:117, frequent)
- IFNGR1 (interferon gamma receptor 1): Behçet disease (ORPHA:117, frequent)
- FAS (Fas cell surface death receptor): Behçet disease (ORPHA:117, frequent)
- STAT4 (signal transducer and activator of transcription 4): Behçet disease (ORPHA:117, frequent)
- KLRC4 (killer cell lectin like receptor C4): Behçet disease (ORPHA:117, frequent)
- TNFAIP3 (TNF alpha induced protein 3): autoinflammatory syndrome, familial, Behcet-like 1 (OMIM:616744, 10/11)
- IL10 (interleukin 10): Behçet disease (ORPHA:117, frequent)
- DCLRE1C (DNA cross-link repair 1C): severe combined immunodeficiency due to DCLRE1C deficiency (OMIM:602450)
- C4A (complement C4A (Chido/Rodgers blood group)): Behçet disease (ORPHA:117, frequent)
- HLA-B (major histocompatibility complex, class I, B): Behçet disease (ORPHA:117, frequent)
- ERAP1 (endoplasmic reticulum aminopeptidase 1): Behçet disease (ORPHA:117, frequent)
- UBAC2 (UBA domain containing 2): Behçet disease (ORPHA:117, frequent)
- TLR4 (toll like receptor 4): Behçet disease (ORPHA:117, frequent)
- MEFV (MEFV innate immunity regulator, pyrin): Behçet disease (ORPHA:117, frequent)
- CCR1 (C-C motif chemokine receptor 1): Behçet disease (ORPHA:117, frequent)
- IL12A-AS1 (IL12A antisense RNA 1): Behçet disease (ORPHA:117, frequent)
- MAP2K1 (mitogen-activated protein kinase kinase 1): Langerhans cell histiocytosis (ORPHA:389, occasional)

Identifier: HP:0003249
Parent terms: is a Abnormal reproductive system morphology
